Phenotype: resistance to chemicals: decreased (trisodium vanadate)
Species: Nakaseomyces glabratus CBS 138
Database: Candida Genome Database phenotype annotations
Parent terms: is a resistance to chemicals: decreased

Genes whose perturbation gives this phenotype (2):
- MNN11 (alpha-1,6-mannosyltransferase): null, haploid, classical genetics PMID:23720756
- MNN2 (alpha-1,2-mannosyltransferase MNN2): null, haploid, classical genetics PMID:23720756
